microRNA set: zinc ion transmembrane transporter activity
Species: Homo sapiens
Database: miEAA, miRPathDB GO Molecular function mature

microRNAs (1):
hsa-miR-33a-5p
